FOXE3 (Homo sapiens): relations recorded in curated interaction databases

FOXE3 interacts with BAG1 (BioGRID) [PMID 33961781]; C1QBP (BioGRID) [PMID 33961781]; C5orf22 (BioGRID) [PMID 33961781]; CHCHD2 (BioGRID) [PMID 33961781]; H3-7 (BioGRID) [PMID 33961781]; PHF10 (BioGRID) [PMID 33961781]; TNPO1 (BioGRID) [PMID 33961781].